Spirurida Infections
Homo sapiens, Enrichr library Rare Diseases AutoRIF ARCHS4 Predictions

Set type: genes associated with a disease
Resource: https://amp.pharm.mssm.edu/geneshot/

Genes (200):
CTDSP1, LCP1, WAS, PLCB2, TYMP, TOM1, TCIRG1, CHMP4B, PIK3R5, TICAM1, APOBR, FBRS, FURIN, TYK2, CTSH, EMILIN2, STAT5A, IFNGR2, GAK, TMEM127, CEBPB, C2, VASP, NUCB1, APOC1,
OSCAR, TFEB, SLC43A2, DHX58, NOD2, SUN2, SIRPA, SRC, CD53, CREG1, ACSL1, THEMIS2, IKBKG, TYROBP, GRAMD1A, USF2, CTSS, RAPGEF1, ASGR2, LSP1, MAN2B1, ARHGAP4, SLC15A3, ICAM1, C1QC,
ADAM8, C3AR1, PARP10, ISY1-RAB43, PAH, STXBP2, CYP27A1, FCGR2B, ARPC1B, GRK2, SQOR, HCLS1, CHST15, MGAT1, PARP12, LILRB2, RAB5C, BCL3, SPI1, TLR8, KLF13, WDR81, TNFRSF1B, LITAF, TNIP1,
ELF4, UNC93B1, PIM3, PTPN6, WIPF1, FMNL1, CSF2RB, CSF1R, SECTM1, CTSZ, TLR2, TAP1, EHD1, RXRA, PILRA, TRIM25, TNFRSF14, CCR5, CYTH1, RPS6KA1, HLA-E, ARHGAP27, PPM1M, MAP3K11, GPR84,
ITIH1, TGFB1, IL10RA, SMAP2, PRKCD, TNFAIP2, PLEKHM2, PSAP, HLA-DRB1, FGR, LILRB3, CH507-9B2.1, CYBA, C5AR1, HLA-B, ABCD1, LAP3, MYO9B, GNAI2, GAA, EHBP1L1, HCK, CYTH4, NCF1B, NADK,
MOB3C, FCER1G, LCP2, MSC, SIGLEC9, AP5B1, PIK3AP1, LILRB1, NCF2, TPP1, ADORA2A, TRAF1, CSK, PLAUR, NCF1C, FERMT3, MAPKAPK2, FCGRT, RIN3, ELL, CCR1, MAT1A, NFKBIE, CD68, RELB,
ZC3H12A, NCKAP1L, STX11, HLA-A, GMIP, RHOG, IRF5, NFKB1, RNF19B, LAPTM5, ITGAX, ANXA11, PPP1R18, GRN, CD4, HELZ2, ARHGAP30, CD14, MYO1G, GPSM3, IL4R, LGALS9, PLEKHO1, RAB35, ARRB2,
EFHD2, ARAP1, LILRB4, TMBIM1, NFKB2, IFI30, GRINA, SIGLEC1, NINJ1, PLEKHO2, OGFR, IL6R, STK40, CD40, RASSF5, STAT6, AQP9, SBNO2, LYN, NCF1, GBP2, AMPD3, SH3BP1, ARHGAP45, NPL
